# negative regulation of nervous system development

Organism: Bos taurus
Source: Gene Ontology annotations
Aspect: biological process
Evidence codes: ISS sequence or structural similarity

Any process that stops, prevents, or reduces the frequency, rate or extent of nervous system development, the origin and formation of nervous tissue.

Genes annotated directly (1):
- ELAPOR2 (endosome-lysosome associated apoptosis and autophagy regulator family member 2): involved in, ISS

Further genes annotated to more specific terms (36):
- TMEM98 (transmembrane protein 98)
- PAX6 (paired box 6)
- NOTCH1 (notch receptor 1)
- DIP2B (disco interacting protein 2 homolog B)
- GORASP1 (golgi reassembly stacking protein 1)
- NOG (noggin)
- SORL1 (sortilin related receptor 1)
- PTPRS (protein tyrosine phosphatase receptor type S)
- RAPGEF2 (Rap guanine nucleotide exchange factor 2)
- CDKL3 (cyclin dependent kinase like 3)
- CLSTN3 (calsyntenin 3)
- MAP2 (microtubule associated protein 2)
- CBLN1 (cerebellin 1 precursor)
- PTPN13 (protein tyrosine phosphatase non-receptor type 13)
- HES1 (hes family bHLH transcription factor 1)
- PTN (pleiotrophin)
- PCM1 (pericentriolar material 1)
- IGDCC4 (immunoglobulin superfamily DCC subclass member 4)
- ARHGEF2 (Rho/Rac guanine nucleotide exchange factor 2)
- WNT5A (Wnt family member 5A)
- PRTG (protogenin)
- APPL2 (adaptor protein, phosphotyrosine interacting with PH domain and leucine zipper 2)
- CCL11 (chemokine (C-C motif) ligand 11)
- LDLR (low density lipoprotein receptor)
- MT3 (metallothionein 3)
- GDI1 (GDP dissociation inhibitor 1)
- CNTF (ciliary neurotrophic factor)
- SEMA3G (semaphorin 3G)
- NR1D1 (nuclear receptor subfamily 1 group D member 1)
- EPHA7 (EPH receptor A7)
- DYNLT1 (dynein light chain Tctex-type 1)
- RTN4 (reticulon 4)
- GDPD2 (glycerophosphodiester phosphodiesterase domain containing 2)
- LHX2 (LIM homeobox 2)
- EFNB3 (ephrin B3)
- LRP4 (LDL receptor related protein 4)

Identifier: GO:0051961
Synonyms: down regulation of nervous system development; down-regulation of nervous system development; downregulation of nervous system development
Parent terms: is a negative regulation of developmental process; is a negative regulation of multicellular organismal process; is a regulation of nervous system development
Regulates: negatively regulates nervous system development
Child terms with annotated genes: negative regulation of neurogenesis (32); negative regulation of synapse assembly (5)
